Organism: Bacillus subtilis 168
Source: iModulonDB, dataset nicolas
Method: independent component analysis of an RNA expression compendium
Expression variance explained: 0.71%

Member genes:
- sigW (BSU_01730): [SW|RNA polymerase] ECF-type [SW|sigma factor] SigW [Transcription]
- rsiW (BSU_01740): anti-[[protein|3D974DD2967C7F8FD4E3C2AF42617B8AE9F0296D]] [Transcription]
- ybfO (BSU_02310): unknown [Function unknown]
- ydbS (BSU_04590): unknown [Function unknown]
- ydbT (BSU_04600): unknown [Function unknown]
- S160 (new_514779_515106): intergenic region
- pspA (BSU_06180): unknown [Transcription]
- S221 (new_671929_671993): intergenic region
- ydjG (BSU_06190): unknown [Replication, recombination and repair]
- ydjH (BSU_06200): unknown [Function unknown]
- ydjI (BSU_06210): unknown [Function unknown]
- ydjO (BSU_06270): unknown [Function unknown]
- ydjP (BSU_06280): unknown [Lipid transport and metabolism]
- yeaA (BSU_06290): unknown [Function unknown]
- spo0M (BSU_08760): unknown [Function unknown]
- yjzH (BSU_12069): unknown [Function unknown]
- yjoB (BSU_12420): unknown [Post-translational modification, protein turnover, and chaperones]
- S462 (new_1357486_1357852_c): independent transcript
- yknW (BSU_14340): modulator of ABC transporter assembly [Function unknown]
- yknX (BSU_14350): ABC-type antimicrobial peptide exporter (permease) [Cell wall/membrane/envelope biogenesis]
- yknY (BSU_14360): [SW|ABC transporter ](ATP-binding protein, exporter) [Defense mechanisms]
- yknZ (BSU_14370): [SW|ABC transporter] (permease) [Defense mechanisms]
- fosB (BSU_17840): fosfomycin resistance protein [Coenzyme transport and metabolism]
- S658 (new_1917098_1917430): intergenic region
- yoaG (BSU_18590): unknown
- S691 (new_2028580_2028675_c): 5'UTR of yoaG
- S719 (new_2070120_2070243_c): intergenic region
- yobJ (BSU_18980): unknown
- yozO (BSU_19290): unknown [Function unknown]
- S741 (new_2099791_2099863_c): 5'UTR of yozO
- S742 (new_2099865_2099968_c): 5'UTR of yozO
- yqfB (BSU_25370): resistence protein (against sublancin) [Function unknown]
- floA (BSU_25380): flottilin-like protein [Function unknown]
- yqeZ (BSU_25390): NfeD family protein NfeD1b, serine protease [Post-translational modification, protein turnover, and chaperones]
- ythQ (BSU_30000): [SW|ABC transporter] (membrane protein) [Intracellular trafficking and secretion]
- ythP (BSU_30010): [SW|ABC transporter] (ATP-binding protein) [Defense mechanisms]
- yuaI (BSU_31000): unknown [Cell wall/membrane/envelope biogenesis]
- floT (BSU_31010): membrane-associated scaffold protein [Function unknown]
- yuaF (BSU_31020): NfeD family protein NfeD2 [Post-translational modification, protein turnover, and chaperones]
- racX (BSU_34430): amino acid racemase [Cell wall/membrane/envelope biogenesis]
- pbpE (BSU_34440): penicillin-binding protein PBP 4* [Defense mechanisms]
- yvlC (BSU_35110): unknown [Transcription]
- yvlB (BSU_35120): unknown [Function unknown]
- yvlA (BSU_35130): unknown [Function unknown]
- ywrE (BSU_36090): unknown [Function unknown]
- S1390 (new_3719173_3720884): intergenic region
- yxzE (BSU_38790): unknown
- S1489 (new_3983174_3984118): 3'UTR of yxzE
- S1495 (new_3996377_3996599): independent transcript
- yxjI (BSU_38940): unknown [Function unknown]

iModulon: SigW – Cell Wall Stress iModulon
Regulator: SigW
Function: Adaptation to membrane active agents such as cefuroxime, antimicrobials from B. amyloliquefaciens, sdpC, and nisin. Control of membrane fluidity. Contains many unknown proteins.
Category: Stress
Overlap with the known regulon: precision 94%, recall 44%
